Organism: Xenopus tropicalis
Source: Gene Ontology annotations
Aspect: molecular function
Evidence codes: IBA biological aspect of ancestor; IEA electronic annotation

Genes annotated directly (3):
- slc31a1: enables, IEA; IBA
- slc31a2 (solute carrier family 31 member 2): enables, IEA
- atp7b (ATPase, Cu++ transporting, beta polypeptide): enables, IEA

Further genes annotated to more specific terms (1):
atp7a

GO term: copper ion transmembrane transporter activity
Enables the transfer of copper (Cu) ions from one side of a membrane to the other.
Identifier: GO:0005375
Parent terms: is a transition metal ion transmembrane transporter activity
Child terms with annotated genes: P-type monovalent copper transporter activity (2)
